MLH3 (Homo sapiens): relations recorded in MSigDB transcription factor motif sets

MLH3 has its expression controlled by CEBPA; FOXJ2; NRF1.